# response to metformin (GO:1901558)

Organism: Rattus norvegicus
Source: miEAA, GO Annotations indirect mature

microRNAs (1):
rno-miR-27a-5p
